microRNA set: GO0032793 positive regulation of creb transcription factor activity
Species: Homo sapiens
Database: miEAA, miRWalk GO mature

microRNAs (63):
hsa-let-7b-5p, hsa-miR-101-3p, hsa-miR-106a-5p, hsa-miR-106b-5p, hsa-miR-107, hsa-miR-10a-5p, hsa-miR-124-3p, hsa-miR-125a-5p, hsa-miR-125b-5p, hsa-miR-126-3p, hsa-miR-128-3p, hsa-miR-130b-3p, hsa-miR-133a-3p, hsa-miR-134-5p, hsa-miR-138-5p, hsa-miR-140-5p, hsa-miR-145-5p, hsa-miR-147a, hsa-miR-148a-3p, hsa-miR-150-5p, hsa-miR-15a-5p, hsa-miR-15b-5p, hsa-miR-16-5p, hsa-miR-17-5p, hsa-miR-181a-5p,
hsa-miR-192-5p, hsa-miR-195-5p, hsa-miR-197-3p, hsa-miR-19a-3p, hsa-miR-19b-3p, hsa-miR-200b-3p, hsa-miR-200c-3p, hsa-miR-205-5p, hsa-miR-20a-5p, hsa-miR-20b-5p, hsa-miR-21-5p, hsa-miR-215-5p, hsa-miR-27a-3p, hsa-miR-29b-3p, hsa-miR-29c-3p, hsa-miR-302d-3p, hsa-miR-30b-5p, hsa-miR-330-3p, hsa-miR-335-5p, hsa-miR-34a-5p, hsa-miR-34b-3p, hsa-miR-34b-5p, hsa-miR-361-5p, hsa-miR-372-3p, hsa-miR-373-3p,
hsa-miR-378a-3p, hsa-miR-383-5p, hsa-miR-424-5p, hsa-miR-503-5p, hsa-miR-504-5p, hsa-miR-520g-3p, hsa-miR-520h, hsa-miR-671-5p, hsa-miR-7-5p, hsa-miR-744-5p, hsa-miR-9-5p, hsa-miR-92a-3p, hsa-miR-93-5p
